Term: marrow cell
Species: Homo sapiens
Database: TISSUES (Jensen lab), knowledge channel; confidence from 1 to 5
Description: Any of the immature blood cells that develop in the bone marrow, such as those involved in hematopoiesis.
Identifier: BTO:0001441
Parent terms: is a hematopoietic cell
Child terms with annotated genes: megakaryocyte (6); reticulocyte (9); mononuclear phagocyte (72); erythroblast (5)
Aspect: BrendaTissueOBO

Genes annotated directly: confidence 4, UniProtKB-RC (92):
- ADAM17 (ADAM metallopeptidase domain 17)
- ADD1 (adducin 1)
- ADD2 (adducin 2)
- ARG1 (arginase 1)
- ARG2 (arginase 2)
- ARIH1 (ariadne RBR E3 ubiquitin protein ligase 1)
- ATP10D (ATPase phospholipid transporting 10D (putative))
- BANP (BTG3 associated nuclear protein)
- BLVRB (biliverdin reductase B)
- C1QA (complement C1q A chain)
- C1QC (complement C1q C chain)
- CCL17 (C-C motif chemokine ligand 17)
- CCL23 (C-C motif chemokine ligand 23)
- CCR1 (C-C motif chemokine receptor 1)
- CCR3 (C-C motif chemokine receptor 3)
- CCRL2 (C-C motif chemokine receptor like 2)
- CD27 (CD27 molecule)
- CD300E (CD300e molecule)
- CD300LD (CD300 molecule like family member d)
- CD44 (CD44 molecule (IN blood group))
- CEACAM1 (CEA cell adhesion molecule 1)
- CLEC10A (C-type lectin domain containing 10A)
- CLEC17A (C-type lectin domain containing 17A)
- CLIP1 (CAP-Gly domain containing linker protein 1)
- CTSG (cathepsin G)
- CXCL1 (C-X-C motif chemokine ligand 1)
- CXCL11 (C-X-C motif chemokine ligand 11)
- CXCL3 (C-X-C motif chemokine ligand 3)
- CXCL5 (C-X-C motif chemokine ligand 5)
- CXCL9 (C-X-C motif chemokine ligand 9)
- CXCR4 (C-X-C motif chemokine receptor 4)
- CYSLTR1 (cysteinyl leukotriene receptor 1)
- DAZAP2 (DAZ associated protein 2)
- DCSTAMP (dendrocyte expressed seven transmembrane protein)
- DMTN (dematin actin binding protein)
- DUSP7 (dual specificity phosphatase 7)
- EPB41 (erythrocyte membrane protein band 4.1)
- EPB42 (erythrocyte membrane protein band 4.2)
- FBP1 (fructose-bisphosphatase 1)
- FPR2 (formyl peptide receptor 2)
- GPR171 (G protein-coupled receptor 171)
- HCAR3 (hydroxycarboxylic acid receptor 3)
- HHEX (hematopoietically expressed homeobox)
- HPGDS (hematopoietic prostaglandin D synthase)
- IFNAR2 (interferon alpha and beta receptor subunit 2)
- IL1B (interleukin 1 beta)
- IRF8 (interferon regulatory factor 8)
- LILRB2 (leukocyte immunoglobulin like receptor B2)
- LILRB3 (leukocyte immunoglobulin like receptor B3)
- LILRB4 (leukocyte immunoglobulin like receptor B4)
- LITAF (lipopolysaccharide induced TNF factor)
- LTC4S (leukotriene C4 synthase)
- LY6E (lymphocyte antigen 6 family member E)
- LY86 (lymphocyte antigen 86)
- MAP3K11 (mitogen-activated protein kinase kinase kinase 11)
- MARK3 (microtubule affinity regulating kinase 3)
- MATK (megakaryocyte-associated tyrosine kinase)
- MECOM (MDS1 and EVI1 complex locus)
- MED15 (mediator complex subunit 15)
- MPP1 (MAGUK p55 scaffold protein 1)
- MT1E (metallothionein 1E)
- MT1H (metallothionein 1H)
- NFKBIA (NFKB inhibitor alpha)
- NFKBIZ (NFKB inhibitor zeta)
- OAS3 (2'-5'-oligoadenylate synthetase 3)
- OASL (2'-5'-oligoadenylate synthetase like)
- PARG (poly(ADP-ribose) glycohydrolase)
- PDE4A (phosphodiesterase 4A)
- PIK3C2B (phosphatidylinositol-4-phosphate 3-kinase catalytic subunit type 2 beta)
- PPBP (pro-platelet basic protein)
- PRCC (proline rich mitotic checkpoint control factor)
- PSEN1 (presenilin 1)
- PTK2B (protein tyrosine kinase 2 beta)
- RC3H2 (ring finger and CCCH-type domains 2)
- RHCE (Rh blood group CcEe antigens)
- RUNX1 (RUNX family transcription factor 1)
- RUNX1T1 (RUNX1 partner transcriptional co-repressor 1)
- RUVBL1 (RuvB like AAA ATPase 1)
- SCO2 (synthesis of cytochrome C oxidase 2)
- SERPINB2 (serpin family B member 2)
- SIGLEC1 (sialic acid binding Ig like lectin 1)
- SIRPA (signal regulatory protein alpha)
- SRP19 (signal recognition particle 19)
- TFE3 (transcription factor binding to IGHM enhancer 3)
- TNFSF13B (TNF superfamily member 13b)
- TNIP3 (TNFAIP3 interacting protein 3)
- TOR2A (torsin family 2 member A)
- TREM1 (triggering receptor expressed on myeloid cells 1)
- TXN (thioredoxin)
- ZFPM1 (zinc finger protein, FOG family member 1)
- ZNF688 (zinc finger protein 688)
- ZNF785 (zinc finger protein 785)
